# PMC4309199 F2

Organism: Homo sapiens
Source: Enrichr library PFOCR Pathways 2023
Set type: genes read from a pathway figure of a published paper
Resource: https://pfocr.wikipathways.org/

Genes (9):
- TLR6 (toll like receptor 6)
- IRAK4 (interleukin 1 receptor associated kinase 4)
- TLR7 (toll like receptor 7)
- TLR8 (toll like receptor 8)
- TLR3 (toll like receptor 3)
- MYD88 (MYD88 innate immune signal transduction adaptor)
- TLR5 (toll like receptor 5)
- TLR2 (toll like receptor 2)
- TLR4 (toll like receptor 4)

Study: PMC4309199
